Organism: Saccharomyces cerevisiae S288C
Source: Saccharomyces Genome Database phenotype annotations

Genes whose perturbation gives this phenotype (1):
- NMT1 (glycylpeptide N-tetradecanoyltransferase NMT1): conditional, classical genetics, elevated temperature (37°C), unable to grow at elevated temperature unless supplemented with a saturated fatty acid with a chain  PMID:4590462

Phenotype: auxotrophy (tetradecanoic acid)
Parent terms: is a auxotrophy
